GO term: beige fat cell differentiation
Species: Rattus norvegicus
Database: Gene Ontology annotations
Description: The process in which a white fat cell acquires specialized features of a beige adipocyte. Beige adipocytes reside within white adipose tissue and can be induced to produce heat in response to cold exposure or certain stimuli, resembling brown adipocytes.
Identifier: GO:0160274
Synonyms: brite fat cell differentiation; brown-in white fat cell differentiation
Parent terms: is a fat cell differentiation
Aspect: biological process
Evidence codes: ISO sequence orthology

Genes annotated directly (3):
- Prdm16 (PR/SET domain 16): involved in, ISO
- Ehmt1 (euchromatic histone lysine methyltransferase 1): involved in, ISO
- Pparg (peroxisome proliferator-activated receptor gamma): involved in, ISO
